# NFIA-related disorder

Organism: Rattus norvegicus
Source: Rat Genome Database disease ontology annotations
Evidence codes: ISO sequence orthology

A syndrome that has material basis in heterozygous mutation in the NFIA gene on chromosome 1p31 and that is characterized by macrocephaly, seizures, developmental delay, dysmorphic features, ventriculomegaly, and hypotonia.

Genes annotated directly (1):
- Nfia (nuclear factor I/A): ISO from OMIM; ISO from ClinVar PMID:19763616

Identifier: DOID:0060409
Synonyms: brain malformations with or without urinary tract defects; BRMUTD; NFIA-RELATED CONDITION
Parent terms: is a autosomal dominant disease; is a chromosomal deletion syndrome; is a Nervous System Malformations; is a Urinary Tract Abnormalities
